GO term: heme A synthase activity
Species: Drosophila melanogaster
Database: Gene Ontology annotations
Description: Catalysis of the reaction: Fe(II)-heme o + 2 acceptor + H2O = Fe(II)-heme a + 2 acceptor-H2. The conversion of heme o to heme a occcurs by two successive hydroxylations of the methyl group at C8 using water as the oxygen source. The first hydroxylation forms heme i, the second hydroxylation results in an unstable dihydroxymethyl group, which spontaneously dehydrates, resulting in the formyl group of heme A.
Identifier: GO:0120547
Parent terms: is a oxidoreductase activity, acting on CH or CH2 groups
Aspect: molecular function
Evidence codes: IBA biological aspect of ancestor; IEA electronic annotation; ISS sequence or structural similarity

Genes annotated directly (1):
- CG3803 (uncharacterized protein): enables, IEA; ISS; IBA
